# arachidonate 8(S)-lipoxygenase activity

Organism: Sus scrofa
Source: Gene Ontology annotations
Aspect: molecular function
Evidence codes: IEA electronic annotation

Catalysis of the reaction: arachidonate + O2 = (5Z,8S,9E,11Z,14Z)-8-hydroperoxyicosa-5,9,11,14-tetraenoate.

Genes annotated directly (1):
- ALOX15B (arachidonate 15-lipoxygenase type B): enables, IEA

Identifier: GO:0036403
Parent terms: is a oxidoreductase activity, acting on single donors with incorporation of molecular oxygen, incorporation of two atoms of oxygen
